Organism: Homo sapiens
Source: Harmonizome dataset HPO Gene-Disease Associations
Set type: phenotype
Association: gene-phenotype associations by mapping disease genes to disease phenotypes
Measurement: association by data aggregation

Genes (16):
AKR1D1 BAAT COX4I2 CYP7B1 EPHX1 HSD3B7 LBR LIPA PEX12 PNLIP PRSS1 SAR1B SBDS SLC10A2 SPINK1 TJP2

Gene list: steatorrhea
Link: http://compbio.charite.de/hpoweb/showterm?id=HP:0002570
